Tonsil-L1-Cycling T
Homo sapiens, Enrichr library Azimuth 2023

Set type: marker genes of a cell type
Resource: https://azimuth.hubmapconsortium.org/

Genes (9):
CORO1B SPOCK2 KIF15 CTLA4 ICOS SMC3 MAF RRM2 PDCD1
